ZNF101 (zinc finger protein 101)
Homo sapiens, ChIP-Atlas target genes

Method: ChIP-seq peaks within 1 kb of the transcription start site, averaged over public experiments; at most 1,000 genes are listed

Genes ranked by mean peak score (1000):
NPAS4, PRR14, XKR7, IQSEC3, TTC1, MTRNR2L2, PNPT1, POLR2J3, TMEM94, MTRNR2L8, HTR5A, PAF1, MTO1, NEURL4, RND1, MED21, NOL6, PANK2, RANBP3, DARS2, CENPL, CELSR3, ZMAT2, SAR1B, DNAJC19,
SPATS2L, PEX26, PAXBP1, RPL13A, LOC112694756, UFD1, CDC45, SCAMP5, SAMTOR, STAT6, CHGB, CWC25, KATNB1, L1CAM, POGLUT2, BIVM, EXOSC8, RAB37, TIMM23, PHF13, NUF2, ZNF576, IRGQ, KAT8, DDX41,
SF3A3, GBA1, TMTC3, CEP290, CPLX2, GTF2IRD2B, PYCR2, KDM3A, ZNF688, RTTN, RBBP5, ALG5, RRN3, GLRA1, PREPL, CAMKMT, GTF2H4, WDR7, SCYL3, ZNF383, NMT1, DCAKD, PARG, C1orf174, TRIM15,
EIF3D, ZNF764, SEPHS2, VIRMA, BARHL1, ZSCAN30, TM9SF4, NOP16, HIGD2A, HEBP2, LEO1, CXXC1, ZNF571, ZNF540, SLC7A6OS, PRMT7, IFRD2, ZNF747, NME1-NME2, NME1, CASC3, AP1G1, ZNF226, DYNLL1, SCRT1,
CDIP1, ZNF233, SSBP1, CSTF2T, NDUFS7, MTF2, H4C15, H4C14, ZNF181, UBE2Q1, IPO4, ZBTB45, WNT8A, HEXA, MED23, AMDHD1, RBM28, TAMM41, PHAF1, GABPB2, FRA10AC1, ZNF260, STX16, ARRDC3, RPL36,
ZNF790, NFYC, MLEC, LPAR3, RPS16, CACYBP, PSMD8, WDR36, SRFBP1, SIRT2, NFKBIB, MRPL48, CCDC174, PSD, FBXL15, LHFPL5, CYCS, ING4, PSMB6, NUDCD3, TOMM40, SUPV3L1, SMG5, ANKRD36C, CDK5RAP1,
TMEM242, SLX1B, SLX1A, BOLA2B, BOLA2, PIN4, MRPS15, PEX3, METTL3, ADAT2, THG1L, NEURL2, CTSA, CD164, SMARCAL1, SCN3B, PPP1R12B, LEMD3, TIMM22, DNAJC11, NUDT5, CLPB, CDC123, KAT7, CIAO3,
CCDC59, SNX17, EIF2B4, ATAD3A, CSTF1, AURKA, STAT3, PPP2R5A, DPP9, CPPED1, RAB11A, WDR70, SNRPA, ACTMAP, PLEKHG2, HDAC4, GTF2H2, PAFAH2, PSMD9, KCNK12, HPD, EXO1, EPHA10, CCDC90B, AAAS,
RBSN, LRP6, NDUFB7, USP31, RPS19, KPTN, GTF2H2C_2, DRC2, ZFYVE27, USP37, MTFMT, DLAT, CPN2, CNOT9, PRPF18, HACD2, TACO1, ZNF302, RNF130, PEMT, LAMP1, MRPS35, CFAP20, BRPF1, SMG7,
ZNF133, SURF6, EIF2B3, ATP5MF-PTCD1, ATP5MF, COX16, CCAR2, SNRPB, TBCB, POLR2I, NUBP1, ANKRD36, DHX8, CCDC97, ZNF829, ZNF568, ZNF225, VPS33A, SUPT7L, SLC4A1AP, CCNT1, ABT1, DDX1, USPL1, TTI2,
HMGB1, MRPS23, MRPL44, GCFC2, SLC25A53, SDC4, HEMK2, INTS2, BOLA2-SMG1P6, UBE3B, BNIP1, ZKSCAN2, ITGB3BP, EFCAB7, COPS7A, COG2, WASHC2C, MAN2C1, LAMTOR5, INO80C, SNAP25, POLG, AURKAIP1, ZNF793, TMEM101,
PPP6R1, NDUFAF5, ESF1, WDR74, SLC39A3, ABCF2, RPL38, ZC3H15, VPS13B, SLC35E2B, RMND1, PRRG2, NOSIP, MYH7B, GSS, BRWD1, DCPH1, USP16, RBM42, PARL, TFPT, PRPF31, PMS2, NOL7, CFAP298-TCP10L,
CFAP298, AIMP2, SMARCD2, AARS2, SELENOH, MNAT1, ARL1, ZNF165, SKIC2, NELFE, ZCCHC4, UQCC4, TRIP4, STX4, PIGO, DAGLB, CCDC92B, RSPH3, RPL31, DNAJB12, CCDC124, C19orf53, ZNF221, RPS26, ADA,
RWDD1, PRMT5, CCDC28A, ZMPSTE24, TBC1D19, NDUFV1, SRRM2, ZNF570, ZNF569, SFSWAP, EBAG9, CNEP1R1, ZNF675, PSMD3, LSG1, ZNF461, ZNF155, WHR1, NOC3L, DXO, CCT8, TBL3, TOMM7, SMG8, BCAS3,
CHRNB2, VPS35L, REPIN1, MRPL3, HIRIP3, DLD, TSFM, TMEM230, SIRT4, NDUFS3, KBTBD4, GORASP2, EIF2D, TSHZ2, POLR3E, PMVK, DPP8, ZNF26, MAP4K1, GALNTL5, ETFDH, EIF3K, C4orf46, ABHD17A, ITFG2,
EXD1, CHP1, BLOC1S1, ANAPC5, CZIB, RPA2, GINS3, CCDC88A, AGK, ZNF565, ZNF146, MPC2, MFF, HARS2, HARS1, DCAF6, BMS1, WDR43, SMIM26, NAGK, RABGGTA, DSTYK, ZNF391, SNRPD3, RPL5,
ILF3, GUCD1, DTD2, POLR3F, ENDOV, DZANK1, ZNF566, C17orf75, BROX, BORCS7, AIDA, GOLGA3, COMMD4, ATG4C, HSPE1-MOB4, HSPE1, HSPD1, CCNG2, ZC3H6, MIS12, KDM5C, DERL2, YJU2, SLC35B4, RPL27,
CLN3, TPR, RPS14, ODR4, SNRNP35, SLX4IP, GINS1, SRP68, POLR3B, DCTN4, CEP192, CEP162, TTC31, TOMM22, PTPRS, MGAT1, MAPK8IP2, HEATR1, CCDC142, ZNF444, SEC23B, ZNF335, GTPBP3, WTAP, SOD2,
MTFR2, ZNF350, SETD1A, SENP1, PFKM, MRPL39, USP15, SEZ6, SAMD4B, LARS1, HNRNPH2, VGF, PSMB5, NUP54, NRL, GNB2, EIF2S1, CLPTM1, CDK8, ATP6V1D, ZNF408, VPS29, RAD9B, CDK12, ARHGAP1,
TNPO3, SLC35B1, SLC24A1, MPI, INTS14, TRUB2, DDX18, COQ4, TIGD1, ELP3, EIF4E2, TMEM222, KLHDC10, DYRK1B, CDIPT, ZNF546, METTL17, DUS2, DDX28, SNRPC, H4C5, GSTA4, FMNL3, TMBIM4, SMARCC2,
RPS7, NTSR2, ATG101, AJUBA, ZZEF1, XPNPEP3, ST13, RUVBL1, ECE1, DNAJC18, CYB5D2, CMSS1, CLINT1, WDR11, GPR137, SLC35A3, CACTIN, ABCB10, NLE1, MAPK14, ISY1-RAB43, ISY1, COPS4, CHEK1, ARHGEF1,
ZNF45, THAP1, RACGAP1, IPO13, ANKRD13A, ALG10, TINF2, SMG9, RSRC1, RBM22, DYNC2I2, DCAF8, CFAP418, ASF1B, ZDHHC6, WDPCP, VTI1A, TVP23B, RPS15, PEAK1, MDH1, LTA4H, HMG20A, XRN2, PHPT1,
LSR, TRMO, SPEF2, MICOS13, HSD11B1L, EFTUD2, COQ10A, CD274, DNAAF19, ZNF548, TAB1, SST, LTV1, SARS2, RAB3C, PRKCI, MRPS12, MMP24, CTDP1, CLTC, WASHC2A, TMEM259, SMAP2, SLC31A1, RNF220,
NAPSA, FKBP15, TMEM18, RUSF1, PEF1, GTF3C5, GOSR1, ZNF229, SNRPD1, SASS6, COA6, C2CD5, ATXN7L2, ZNF384, SEC24C, PPIL2, HAGH, FAHD1, SOX8, LMF1, INKA2, DHX40, DDX20, CLDN23, VTA1,
RPL26, NMBR, CD160, SLC25A13, SELENOT, NUDT15, MRPS11, MRPL46, DCLRE1B, AP4B1, SLC30A6, REXO4, PRR3, POLR3G, MBLAC2, HOXB13, GNL1, EPRS1, CAMLG, ZNF224, RTEL1, RIC8B, NANOGNB, MSTO1, MLST8,
IL12RB1, CUL5, TRDMT1, RPL37, PAK1IP1, NOP53, MRTO4, MRPS28, EMC1, DCAF10, C6orf52, UQCC6, BZW1, VPS72, UBOX5, POC1B-GALNT4, KIF20A, FASTKD5, FAM156B, FAM156A, BRD8, H2BC26, H2AC25, E2F6, DHRS12,
CREBL2, ALDOA, AGMAT, TMA16, SNRPE, POLA1, NR1H2, MTIF2, C19orf48P, LMAN2, ZNF227, ZNF140, SRCAP, PPIP5K2, PCNA, MDM4, LTN1, LOC730183, GTF2H2C, GOSR2, GIN1, WDR83OS, WDR83, NR3C1, NCKAP1L,
NCDN, KIAA0319L, GTF3C6, ZBTB40, RPS4X, RPS20, MED20, HNRNPA0, FAM135A, CNIH3, CDK5RAP2, CCNL1, CCDC77, BYSL, ATP5F1B, ZNF524, TCERG1, SRRT, PDXDC1, NRDE2, LZTR1, FIZ1, TRMT1, EIF1AD, CEBPG,
BANF1, ZNF446, RSPH4A, OGDHL, NVL, NUS1, GTF2B, EXD2, SUMF1, SLC35A2, RPS3A, RPLP0, PNO1, KDM8, FRMPD1, FAF1, COQ3, ABCC6, TOR1AIP1, MB, MAGOHB, KMT2B, ZNF668, ZNF646, ZFP14,
SLC17A5, RPL21, ZNF230, WWOX, SPATS2, SMIM12, PIH1D2, NKAPD1, IST1, FAM133B, ATR, ANP32E, TMEM38A, SMIM7, PRKAR1A, OTULIN, NUP133, MPHOSPH10, MCEE, DUS3L, ARMC1, ANK1, ALG10B, WASF2, TATDN3,
SNAPC5, PNP, NSL1, HIBCH, AHCYL1, STX18, TUFM, SLC25A21, SH2B1, SEM1, PMF1-BGLAP, PMF1, MUC4, DNAJA3, ACTL6A, ZSCAN25, SRP19, PIK3R3, PDE4A, MIS18A, MICALL1, HGS, ARL16, ARL14EP, VWC2L,
VMAC, SMN2, SMN1, SMARCE1, PDAP1, NDUFA11, HPCA, FDPS, DHX33, BUD31, SEPSECS, CDK11A, MTRFR, ZNF234, XRCC6, VAMP4, RPL29, PPP5D1P, NDUFA2, KAT5, IK, FANCF, DESI1, CALM3, ZNF770,
ZC3H4, TSC1, TIPRL, R3HCC1L, PSTK, PRCC, PES1, GFI1B, ADO, ADAT1, ZSCAN22, TNFRSF12A, TBC1D17, SLBP, PTP4A2, MYLIP, MTREX, FOXO3B, DHX29, AKT1S1, TOP3A, SMCR8, MBD1, KMT2D, PUS10,
PEX13, NAPA, KLF11, H4C3, FAAH, DRG2, RUFY1, POLR2C, NAGPA, TSLIG3C, EIF4A3, EIF3F, ZNHIT6, VPS52, TRIP11, RPS18, RBM48, PTPRN, PEX1, MTMR9, HACL2, ERAP1, ZNF232, TICRR, SETSIP,
NR2F1, HIF1AN, EXOSC5, DHPS, CDC73, BCKDHA, ADPRS, ZNF549, ZNF223, TMED2, SPOP, SLC12A5, POU2F1, MGST3, KCTD9, FBXO8, FAM32A, DRC8, DYNLRB2, CEP44, CDCA2, BLOC1S2, TSNAX, INO80B, FUS,
ERCC1, AASDH, ZNF862, ZNF2, SENP8, RPL26L1, NOL8, MYO9A, MRPL42, HES3, ECH1, COQ8A, CENPP, ARNT, ZNF644, ZNF3, RAD51AP1, PROSER3, NAA38, HSPB6, DNM2, CYB5D1, FERRY3, ZNF850, WDR46,
VPS50, TRIM46, TMEM98, PPP1R12C, PPOX, PFDN6, METTL18, KRTCAP2, KCTD5, INO80, HEPACAM2, FIRRM, ZCCHC3, TRAF6, SYNCRIP, SCAMP3, RGL2, RAG1, RAB5A, METTL26, EFHB, CDK5RAP3, LIAT1, ZCCHC24, USP4,
SLC39A9, PHIP, NR1H3, NECAP2, ERH, ARK2N, ACP2, RPLP1, RAD52, PARK7, NDUFB3, MIPOL1, FBXW9, HYCC2, ADPGK, ZNF420, ZNF286A, ZC3H11A, WDR13, TEFM, SLMAP, QTRT1, PINX1, MRPL16, MAP3K10,
HNRNPAB, HINT3, FANCD2, ERCC4, CYP20A1, TMEM160, TMEM138, NOLC1, MRPL38, LNPEP, LCLAT1, INTS9, HTR1F, HMGA1, HMBOX1, HIKESHI, CYB561A3, CUEDC2, CDC16, ZNF529, ZNF518A, SPRY4, PMS1, ORMDL1, METTL1,
HECTD1, GMNN, EEF1AKMT3, DESI2, CLASRP, CEP120, CACUL1, BORCS6, ZSCAN5A, SPMIP10, PPWD1, PPP4R3A, NPRL2, IPO8, H2AZ2, CYB561D2, CENPK, ZNF594, ZNF527, ZNF25, WBP1L, TRIM44, RBX1, PPP2R3B, NSA2
